Organism: Saccharomyces cerevisiae S288C
Source: Saccharomyces Genome Database phenotype annotations

Genes whose perturbation gives this phenotype (1):
- ADK1 (adenylate kinase ADK1): null, classical genetics PMID:18433446

Phenotype: chemical compound accumulation: increased (hypoxanthine)
Parent terms: is a chemical compound accumulation: increased
